microRNA set: UGCACCU
Species: Sus scrofa
Database: miEAA, miRBase Seed family mature

microRNAs (1):
- ssc-miR-500-3p
